Transformation To Acute Myeloid Leukaemia
Homo sapiens, Harmonizome dataset DisGeNET Gene-Disease Associations

Link: https://www.disgenet.org/browser/0/1/0/C4324477
Set type: disease
Association: gene-disease associations curated from genetic association studies
Measurement: genetic association by data aggregation from genome-wide association and other genetic association studies

Genes (16):
- CSF3R (colony stimulating factor 3 receptor)
- JAK2 (Janus kinase 2)
- TET2 (tet methylcytosine dioxygenase 2)
- PML (PML nuclear body scaffold)
- RPL23 (ribosomal protein L23)
- ZMYM2 (zinc finger MYM-type containing 2)
- FLT3 (fms related receptor tyrosine kinase 3)
- FGFR1 (fibroblast growth factor receptor 1)
- STAG2 (STAG2 cohesin complex component)
- RARA (retinoic acid receptor alpha)
- RUNX1T1 (RUNX1 partner transcriptional co-repressor 1)
- NUP98 (nucleoporin 98 and 96 precursor)
- EZH2 (enhancer of zeste 2 polycomb repressive complex 2 subunit)
- DNMT3A (DNA methyltransferase 3 alpha)
- CD34 (CD34 molecule)
- ASXL1 (ASXL transcriptional regulator 1)
